Organism: Homo sapiens
Source: miEAA, miRTarBase mature

microRNAs (8):
hsa-let-7a-5p hsa-miR-376a-3p hsa-miR-4659a-3p hsa-miR-4659b-3p hsa-miR-485-5p hsa-miR-494-3p hsa-miR-627-3p hsa-miR-6875-3p

microRNA set: C2CD4A
